# galactosemia

Organism: Mus musculus
Source: Alliance of Genome Resources disease annotations
Evidence codes: IEA electronic annotation; TAS traceable author statement

A carbohydrate metabolic disorder that involves a defect in galactose metabolism resulting in toxic levels of galactose 1-phosphate in various tissues.

Associated genes (5):
- Cryaa (crystallin, alpha A): marker via orthology, IEA based on Cryaa (Rno)
- Gale (galactose-4-epimerase, UDP): implicated via orthology, IEA based on GAL10 (Sce), Gale (Dme), gale-1 (Cel)
- Akr1b1 (aldo-keto reductase family 1 member B): marker via orthology, IEA based on Akr1b1 (Rno)
- Galt (galactose-1-phosphate uridyl transferase): implicated, TAS (Galt<Gt(E285B04)Wrst>) PMID:24549051 | implicated via orthology, IEA based on GAL7 (Sce), Galt (Dme), galt (Dre)
- Ddit3 (DNA-damage inducible transcript 3): marker via orthology, IEA based on Ddit3 (Rno)

Further genes annotated to more specific terms (2):
Galk1 Galm

Identifier: DOID:9870
Synonyms: DEFICIENCY OF UDPGLUCOSE-HEXOSE-1-PHOSPHATE URIDYLYLTRANSFERASE; galactosaemia; galactose intolerance; galactosemias; UDPGlucose Hexose 1 Phosphate Uridylyltransferase Deficiency; UTP Hexose 1 Phosphate Uridylyltransferase Deficiency
Parent terms: is a carbohydrate metabolic disorder; is a Metabolic Brain Diseases, Inborn
Child terms with annotated genes: galactosemia 4 (1); galactose epimerase deficiency (1); classic galactosemia (1); galactokinase deficiency (1)
